Organism: Macaca mulatta
Source: Gene Ontology annotations
Aspect: biological process
Evidence codes: IEA electronic annotation; ISS sequence or structural similarity

Genes annotated directly (1):
- ADIPOQ (adiponectin, C1Q and collagen domain containing): involved in, IEA; ISS

Further genes annotated to more specific terms (12):
ATAD1, DRD2, DRD3, DRD4, MDGA1, MDGA2, PMCH, PRRT1, SHANK3, SLC24A1, SLC24A2, SORCS2

GO term: negative regulation of synaptic transmission
Any process that stops, prevents, or reduces the frequency, rate or extent of synaptic transmission, the process of communication from a neuron to a target (neuron, muscle, or secretory cell) across a synapse.
Identifier: GO:0050805
Synonyms: down regulation of synaptic transmission; down-regulation of synaptic transmission; downregulation of synaptic transmission
Parent terms: is a negative regulation of cell communication; is a negative regulation of signaling; is a modulation of chemical synaptic transmission
Regulates: negatively regulates chemical synaptic transmission
Child terms with annotated genes: negative regulation of synaptic transmission, dopaminergic (1); negative regulation of synaptic transmission, GABAergic (1); negative regulation of synaptic transmission, glutamatergic (5); long-term synaptic depression (5)
